Organism: Homo sapiens
Source: KEA3, STRING library
Content: functional partners from STRING

Associated proteins (890):
A1BG-AS1, AARS1, AARS2, ACIN1, ACTA1, ACTA2, ACTB, ACTC1, ACTG1, ACTG2, ACTR2, ADGB, AGGF1, AKIP1, AKT1, AKT1S1, ALB, AMBRA1, AMFR, AMIGO2, ANK2, ANK3, ANKIB1, ANXA5, AP1B1,
AP4B1, APAF1, APEX1, APOBR, APP, ARF1, ATAD1, ATF4, ATF6, ATG10, ATG101, ATG12, ATG13, ATG14, ATG16L1, ATG16L2, ATG2A, ATG2B, ATG3, ATG4A, ATG4B, ATG4C, ATG4D, ATG5, ATG7,
ATG9A, ATIC, ATM, ATN1, ATP12A, ATP13A2, ATP4A, ATP6V0A1, ATP6V0A2, ATP6V0A4, ATP6V1B1, ATP6V1B2, ATP6V1D, ATR, AUP1, BACE1, BAG3, BANF1, BAX, BBC3, BCAS3, BCL2, BCL2L1, BCL2L11, BCL2L2,
BECN1, BIRC2, BIRC6, BNIP3, BNIP3L, BOLA2, BOLA2B, C9orf72, CAB39, CABYR, CALCOCO2, CALM1, CALM2, CALM3, CAMKK2, CANX, CAPN1, CAPN10, CAPN11, CAPN12, CAPN13, CAPN14, CAPN15, CAPN2, CAPN3,
CAPN5, CAPN6, CAPN7, CAPN8, CAPN9, CASP1, CASP2, CASP3, CASP7, CASP8, CASP9, CAT, CBLB, CD300C, CD4, CDC16, CDIPT, CDKN1A, CDKN1B, CDKN2A, CENPE, CEP170B, CERS2, CERS4, CERS5,
CERS6, CERT1, CFLAR, CGAS, CHMP2A, CHMP2B, CHMP3, CHMP6, CIB1, CISD2, CLIP4, CLPB, CLUH, COX4I1, CPEB1, CREBRF, CRTC1, CS, CTSB, CTSD, CTSE, CTSL, CTSS, CYBB, CYCS,
CYLD, CYTH1, DAP, DAP3, DAPK1, DAPK3, DBI, DCTN1, DDIT3, DDIT4, DECR1, DEDD2, DENND3, DEPTOR, DICER1, DIRAS3, DLG4, DNAJB1, DNAL4, DNM1, DNM1L, DNM2, DNM3, DNPEP, DOLPP1,
DPYSL2, DRAM1, DYNLL1, DYNLL2, EEA1, EEF2, EEF2K, EFNA5, EGF, EGLN1, EGLN2, EI24, EIF2AK4, EIF4B, EIF4E, EIF4EBP1, EIF4EBP2, EIF4G1, ELAVL1, ELAVL2, ELAVL3, ELAVL4, ENAH, ENDOG, EPG5,
ERN1, ESR1, EXOC2, EXOC8, FADD, FAR1, FAR2, FBL, FBRSL1, FBXO32, FCHSD1, FCHSD2, FEZ1, FEZ2, FEZF1, FIS1, FKBP1A, FKBP8, FKTN, FLCN, FMN1, FNBP1, FNBP1L, FNIP1, FNIP2,
FOXA1, FOXA2, FOXC1, FOXC2, FOXG1, FOXJ2, FOXJ3, FOXL2, FOXO1, FOXO3, FOXO4, FOXO6, FOXQ1, FRS3, FUNDC1, FUNDC2, FYCO1, G3BP1, GAA, GABARAP, GABARAPL1, GABARAPL2, GAK, GALE, GAPDH,
GARS1, GCG, GGT5, GIGYF1, GLIPR2, GMFB, GOLPH3, GORASP1, GORASP2, GPR3, GPR6, GRB10, GSK3A, GSKIP, H3-7, HDAC1, HDAC10, HDAC11, HDAC2, HDAC3, HDAC4, HDAC5, HDAC6, HDAC7, HDAC8,
HDAC9, HGS, HIF1A, HK1, HMGB1, HRAS, HRH1, HSF1, HSF2, HSP90AA1, HSPA4, HSPA5, HSPA8, HSPA9, HSPB1, HSPB3, HSPB8, HTT, HUNK, IFNA17, IFNA2, IFNA21, IFT122, IGBP1, IGF1,
IGF1R, IKBKG, IL18, IL6, IMP3, INS, INSR, INSRR, IP6K1, IP6K2, IP6K3, IPMK, IRAK2, IRF3, IRGM, IRS1, IST1, ITPKB, ITPKC, ITPR1, ITPR3, JUN, JUNB, JUND, KALRN,
KAT2A, KAT2B, KAT5, KDELR1, KEAP1, KIF11, KIF12, KIF13A, KIF13B, KIF14, KIF15, KIF16B, KIF17, KIF18A, KIF18B, KIF19, KIF1A, KIF1B, KIF1C, KIF20A, KIF20B, KIF21A, KIF21B, KIF22, KIF23,
KIF24, KIF25, KIF26A, KIF26B, KIF27, KIF2A, KIF2B, KIF2C, KIF3A, KIF3B, KIF3C, KIF4A, KIF4B, KIF5A, KIF5B, KIF5C, KIF6, KIF7, KIF9, KIFC1, KIFC2, KIFC3, KLHL20, KRAS, LAMP1,
LAMP2, LAMP5, LAMTOR1, LAMTOR2, LAMTOR3, LAMTOR4, LAMTOR5, LAPTM4B, LARS1, LARS2, LCP1, LETM2, LGALS4, LGALS8, LIPN, LONP2, LPIN1, LRRK2, LRSAM1, MAD2L2, MADD, MAF1, MAN2C1, MAP1A, MAP1LC3A,
MAP1LC3B, MAP1LC3B2, MAP1LC3C, MAP3K12, MAP3K13, MAPK1, MAPK10, MAPK11, MAPK12, MAPK13, MAPK14, MAPK15, MAPK3, MAPK4, MAPK6, MAPK7, MAPK8, MAPK8IP1, MAPK8IP3, MAPK9, MAPKAP1, MARCHF5, MAT1A, MAVS, MBP,
MCL1, MED13, MED13L, MEF2A, MEF2C, MEF2D, MEFV, MEGF10, MEGF11, MELK, METTL17, MFF, MFN1, MFN2, MIB1, MIB2, MITF, MLST8, MOCS3, MRPS35, MRPS5, MTMR14, MTMR3, MTOR, MUL1,
MX1, MX2, MYC, MYCBP2, MYD88, MYO1D, MYO1G, NAE1, NAPSA, NBR1, NDUFB8, NEDD4, NEDD4L, NFE2L2, NGDN, NIM1K, NLRC3, NLRP3, NMUR2, NOD1, NOD2, NOTCH1, NR1H2, NR1H3, NRBF2,
NSF, NTN1, NTPCR, NTRK1, OCLN, OPA1, OPTN, OTUD7B, PACS2, PARK7, PARL, PARP1, PASK, PCM1, PCNX1, PCSK9, PDK1, PDK2, PDPK1, PEAR1, PEX10, PEX11A, PEX13, PEX19, PEX3,
PEX5, PEX6, PFAS, PFKFB3, PGAM5, PGC, PGK1, PGK2, PHF1, PI3, PI4KA, PI4KB, PIK3C2A, PIK3C2B, PIK3C2G, PIK3C3, PIK3CA, PIK3CB, PIK3CD, PIK3CG, PIK3R3, PIK3R4, PIKFYVE, PIM1, PIM2,
PIM3, PINK1, PLCB1, PLCB2, PLCB3, PLCB4, PLCD1, PLCD3, PLCD4, PLCE1, PLCG1, PLCG2, PLCH1, PLCH2, PLCL1, PLCL2, PLCZ1, PLEK, PLEKHM1, PLIN3, PLS1, PLS3, PLSCR1, PLSCR2, PLSCR3,
PLSCR4, PLSCR5, PMAIP1, PMCH, PNPLA2, POLI, POTEE, POTEF, POTEI, POTEJ, PPARG, PPARGC1A, PPIE, PPIF, PPM1D, PPM1K, PPP1CA, PPP1R15A, PPP1R3G, PPP2CA, PPP2CB, PPP4C, PPP6C, PRDX2, PREB,
PREX1, PRKAA1, PRKAA2, PRKAB1, PRKAB2, PRKACA, PRKACB, PRKACG, PRKAG1, PRKAG2, PRKAG3, PRKDC, PRKN, PRR5, PSMD4, PTEN, PTGER4, PTGR1, PTK2, PTPA, PTPN23, PXN, RAB10, RAB11A, RAB11B,
RAB12, RAB1A, RAB1B, RAB23, RAB24, RAB32, RAB33B, RAB38, RAB39B, RAB40AL, RAB5A, RAB7A, RAB7B, RAB8A, RAB8B, RAC2, RAC3, RAE1, RAI1, RALB, RANBP10, RANBP9, RAPGEF3, RASA1, RASD1,
RB1, RB1CC1, RERE, RETREG1, REV1, RHEB, RHOT2, RICTOR, RIGI, RILP, RIPK1, RMDN3, RNF26, RNF5, ROBO1, ROBO2, ROBO3, RPS3A, RPS6, RPS6KB1, RPS6KB2, RPS9, RPTOR, RRAGA, RRAGB,
RRAGC, RRAGD, RRAS, RRN3, RTL10, RUBCN, SAE1, SCGB1D4, SCOC, SDCBP, SEC13, SEC16A, SEC22B, SEC23A, SEC24B, SEC63, SESN1, SESN2, SESN3, SFT2D1, SFT2D2, SGK1, SGK2, SGK3, SGSM3,
SH3BP4, SH3GLB1, SH3PXD2A, SH3PXD2B, SIRT1, SIRT2, SIRT3, SIRT4, SIRT5, SIRT6, SIRT7, SLC18B1, SLC25A17, SLC2A1, SLC2A4, SLC38A9, SLC7A5, SLK, SMCR8, SMG1, SMPD1, SMPD2, SMURF1, SNAP29, SNCA,
SNX1, SNX10, SNX11, SNX12, SNX18, SNX2, SNX3, SNX30, SNX4, SNX7, SNX8, SOD1, SOD2, SPAST, SPRYD3, SQSTM1, SRC, SREBF1, SRF, SSH3, SSTR1, STARD9, STAT3, STBD1, STK11,
STK32A, STK32B, STK32C, STK36, STK40, STUB1, STX16, STX17, STX5, SUPT20H, SYNGAP1, SYNJ1, TAB1, TAMALIN, TAX1BP1, TBC1D1, TBC1D14, TBC1D17, TBC1D25, TBC1D5, TBC1D7, TBK1, TCIRG1, TECPR1, TFAM,
TFE3, TFEB, TGFB1I1, TIGAR, TIMM23, TIMM23B, TIPRL, TLR1, TLR10, TLR2, TLR3, TLR4, TLR5, TLR6, TLR7, TLR8, TLR9, TMEM59, TMEM74, TMX1, TNF, TNS1, TOMM20, TP53, TP53INP2,
TPK1, TRADD, TRAF6, TRAPPC10, TRAPPC12, TRAPPC8, TRAT1, TREH, TRIB1, TRIB2, TRIB3, TRIM16, TRIM21, TRIM23, TRIM38, TRIM56, TRIM63, TRIO, TRIT1, TRRAP, TSC1, TSC2, TSG101, TSSK1B, TSSK2,
TSSK3, TSSK4, TTI1, TVP23A, TVP23B, TVP23C, TXN, TXNIP, UBA1, UBA2, UBA3, UBA5, UBA6, UBA7, UBE2E1, UBE2E2, UBE2E3, UBE2N, UBL3, UBL5, ULK2, ULK3, ULK4, UNC119, UNC13B,
UNC5A, UNC5B, UNC5C, USP10, USP13, USP15, USP19, USP2, USP20, USP21, USP26, USP29, USP30, USP37, USP43, USP50, USP6, USP8, UVRAG, VAMP3, VAMP4, VAMP7, VAMP8, VAPA, VAPB,
VARS1, VARS2, VCP, VDAC1, VDAC2, VDAC3, VDR, VMP1, VPS11, VPS13A, VPS13B, VPS13C, VPS13D, VPS16, VPS18, VPS25, VPS28, VPS36, VPS39, VTA1, VTI1B, WAC, WASHC3, WDFY3, WDFY4,
WDR18, WDR41, WDR45, WDR45B, WDTC1, WIPI1, WIPI2, XBP1, XPNPEP3, YKT6, ZBTB24, ZBTB39, ZDHHC1, ZFYVE1, ZKSCAN3

Kinase: ULK1 (unc-51 like autophagy activating kinase 1)
